Gene list: MP:0000562 polydactyly
Species: Mus musculus
Database: Enrichr library MGI Mammalian Phenotype 2017
Set type: genes associated with a phenotype

Genes (85):
Ror2, Pcsk5, Wdr19, Cyp51, Dync2h1, Pold3, Tulp3, Hoxd13, Plscr2, Rab23, Sc5d, Sdccag8, Aspn, Shh, Glce, Pax9, Ap4e1, Vps25, Gpc3, Kif7, Traf6, Ift54, Acd, Stimate, Bmp4,
Hsf2bp, Igf2, Ift57, Igf2r, Ascc2, Chtop, Fuz, Sufu, Ttc21b, Wnt7a, Pcnt, Rpl38, Crabp2, Rab34, Rpl24, Myoz1, Qsox1, Ptk7, Trmt2a, Hs2st1, Frem1, Dkk1, Tbx2, Eif3c, Fign,
Ift140, Ptch1, En1, Mpg, Hivep3, Ift122, Col4a3, Ski, Ift172, Bclaf1, Tfap2a, Zbtb16, Ift88, Zranb1, Cutal, Mecom, Pdgfra, Wdpcp, Etv5, Twist1, C2cd3, Ccp110, Gli2, Bmp7, Alx4,
Mks1, Frem2, Efnb1, Grip1, Lrp4, Dnajc24, Tmem127, Tfap2b, Intu, Lrp6
